Organism: Drosophila melanogaster
Source: ChIP-Atlas target genes
Method: ChIP-seq peaks within 1 kb of the transcription start site, averaged over public experiments; at most 1,000 genes are listed

Genes ranked by mean peak score (1000):
ORY, CG43711, dco, Muc26B, Camta, Rnb, Drice, pnr, grn, Ugt316A1, Sfxn2, KLHL18, GCC185, Smg5, CstF64, CG31224, unc-4, oc, ScpX, Ire1, CG17597, Mrm2, CG9988, CG10011, RpL24-like,
Grip71, Faf2, CG7785, CG7120, CG6420, CG5276, CG14244, ph-p, for, mtSSB, mIF2, CG5916, Mic26-27, sgll, CG2993, Tsen15, sp3, Tpr2, PNPase, Gprk2, trh, en, fl(2)d, dup, VhaPPA1-1,
SRPK, PolA1, CG13339, Pop2, Epg5, CG6928, Piezo, Acbp1, cos, Dhx15, CG12024, Cdc23, CG31683, CG18858, pad, iPLA2-VIA, how, hay, dome, caup, Ubqn, TBPH, SF2, Plc21C, CkIIbeta,
Ciz1, CG42536, CG42535, CG34001, CG32196, CG10600, r2d2, mbc, klar, Nup98-96, Herp, CG18766, LRR, Coq9, CG8861, CG30496, disco, Vsx2, Ufl1, SkpA, Hmt4-20, Dd, CG1943, CG1486, jigr1,
TppII, ND-MWFE, Mettl3, KrT95D, eca, CG8306, CG32939, CG18542, dikar, ebi, AP-2alpha, fal, ERR, Atg18a, tant, mid, Pss, Ptx1, Mtl, Jon65Ai, Git, Elp2, CG5611, Nubp2, kibra,
eIF4G2, CG33111, MEP-1, CG42245, trio, eIF3c, RIC-3, CG9205, Sou, CCHa1-R, qless, mRpL32, Taf7, EMC1, raskol, opa, mRpL11, cue, cert, Ssdp, Polr2H, RpS13, Psa, HtrA2, GluProRS,
Gem3, Fancm, CdGAPr, CSN8, CG7985, CG5886, Hsdl2, CG43658, CG32061, CG14545, CG11247, CG10466, AP-1sigma, tamo, rtv, dac, Zfrp8, Sac1, Psf1, MCU, Dlic, PolrMT, RpL18A, MESR4, CG14339,
qm, Srp19, JMJD4, CG14834, pds5, Sym, Sfmbt, Mppe, Madm, Galphai, CG5439, CG43925, tea, ssh, Nmnat, Glyp, CG1513, twin, rux, mi, fra, cav, cact, Sar1, RpS21,
ReepA, RabX1, Nup214, MCTS1, Idh3a, E(var)3-9, Cpsf6, CoRest, CG9215, CG8892, CG8097, CG4497, CG34126, CG3104, CG11975, CG11857, Aps, nej, Srp54k, Gen, Cka, CASK, aurA, alien, Rab5,
Lap1, Fbxo42, CG3281, CG3045, CG18661, CG18259, Axud1, Agps, Try29F, ND-B17.2, CG31798, CG17544, CG15118, CG15111, Arpc5, scaf6, ftz-f1, Papst2, His4:CG33909, His4:CG33905, His4:CG33903, His4:CG33901, His4:CG33889, His4:CG33887, His4:CG33885,
His4:CG33883, His4:CG31611, His3:CG33866, His3:CG33863, His3:CG33860, His3:CG33857, His3:CG33854, His3:CG33851, His3:CG33848, His3:CG33845, His3:CG33842, His3:CG33839, His3:CG33836, His3:CG33833, His3:CG33830, His3:CG33827, His3:CG33824, His3:CG33821, His3:CG33818, His3:CG33815, His3:CG33812, His3:CG33809, His3:CG33806, His3:CG33803, His3:CG31613,
Galphaq, CG45086, p24-2, mRpL43, htk, hdm, eRF1, croc, btd, Ykt6, Unc-115b, Tpi, TRAM, Rbbp5, Ptpmeg2, Hmt-1, H15, Fas1, CNBP, CG9849, CG9171, CG30183, Ccdc114, CG11334, CG11333,
CG10347, ATP7, mdy, l(3)73Ah, grnd, Src64B, PIG-F, Lon, HDAC1, Gp150, Girdin, FBXO11, CheB93b, CheB93a, MnM, CG10283, pre-mod(mdg4)-Y, pre-mod(mdg4)-X, pre-mod(mdg4)-W, pre-mod(mdg4)-V, pre-mod(mdg4)-U, pre-mod(mdg4)-E, pre-mod(mdg4)-C, pre-mod(mdg4)-AE, pre-mod(mdg4)-AD,
pre-mod(mdg4)-AB, elm, ari-2, Sin1, ND-51, MED7, MED27, Cap-H2, CTCF, CG9380, CG17385, CG13994, CG10357, pzg, muc, Syx6, HBS1, CG9084, indra, CG12974, CG12025, CG10383, CG10338, oaf, l(3)76BDm,
l(3)05822, asf1, Tango5, SmD1, Slh, Ptp69D, LSm7, Dpit47, Dlc90F, CG8155, CG32163, BuGZ, Arf6, Adf1, l(3)04053, Zn72D, Taf4, RpL26, CG7369, Brd7-9, CG3902, rngo, dx, bi, SerRS,
RpL7A, RNaseZ, Pvr, Cdc5, CG9018, CG8578, CG17698, CG17260, CG12986, CG12909, CG1233, Cdc50, Atx2, ArgRS, ACXD, mRpS10, gry, Myo31DF, Mdh2, CG7168, CG6094, CG34316, CG32276, CG1271, Art3,
sbb, neur, lig, icln, hyx, Tfb5, Sur-8, Srp54, SelT, RpS26, RhoGAP54D, Plap, Pgant3, Etl1, EMC3, Dpy-30L1, CG34279, CG31922, CG31917, CG17977, wmd, tral, swm, sti, nsl1,
levy, Spec2, RpS28a, RpL13A, Mgat2, Kpc1, CG5214, CG42542, Dph4, CG17734, Ctu2, Axn, slim, mRpS21, Ttd14, Strip, Sgs1, RpS14a, Gtpx, Naus, Ehbp1, Droj2, ACOX1, Dhdds, mirr,
lin-52, lbe, larp, gammaCOP, fray, chif, c12.2, c12.1, ap, Vsx1, Trc8, SCCRO4, RpL32, Pex23, M6, Hacl, Glg1, Fpgs1, Cdc7, CG7943, CG7694, CG4455, Hyls1, CG3226, CG31687,
CG31122, CG15771, CG1463, CG10898, scramb2, rdgBbeta, nrv1, lectin-22C, VhaAC45, Su(dx), Sk2, Rca1, RanGAP, PDZ-GEF, Hs2st, Gnptab, scny, XNP, GCS2beta, CG5174, CG5131, CG5116, CG42488, CG1965, CG1105,
Tnpo, Sf3b6, Ppcs, Csp, Dolk, CG8204, CG12163, CG11523, fand, Task6, RpL41, NaCP60E, CG6511, CG6191, CG45088, CG32022, ph-d, msk, mahj, RanBPM, PTP-ER, InR, Fdx2, CG15012, Arp3,
tth, su(sable), pkaap, ninaG, lectin-28C, hth, eyg, crp, barc, Vps45, Tango2, RhoGAP93B, RhoGAP68F, PNUTS, ND-SGDH, Ino80, Fmr1, Eogt, Eip63E, Dredd, Dci, CROT, CG9992, CG9393, Aptx,
Sptz, CG4293, CG4239, CG30338, CG1902, CG14903, CG14722, CG12877, Blm, Appl, Aef1, velo, ush, sgl, mad2, mRpL37, cl, Sf3b1, S6KL, Rbp1, Oatp30B, Nle, Mcm5, CrebB, Sbds,
CG7382, CG6961, Art1, tank, mus301, l(2)05714, chb, Mad1, Klc, Drep2, CG9467, CG8526, Setx, CG43693, CG14043, CG12713, CG12194, CG10984, toy, tapas, pan, m-cup, gro, bves, Su(fu),
Stt3A, Sesn, RpL6, Lam, Hel25E, Det, CG8507, CG46429, CG12945, Arp1, nesd, Taf13, RpS20, Reph, RIOK1, Hph, Dad, CG7339, CG17271, CG10321, AGO2, wkd, sov, par-6, mtgo,
l(3)psg2, gce, Vps36, TyrRS, Tsp39D, THADA, RpS27, RhoBTB, Pp2B-14D, Nup37, Ndfip, Liprin-beta, Lac, Krn, Ide, Hers, CG8188, CG7766, CG7484, CG33557, CG33158, CG3156, Dna2, CG18273, CG12991,
Atf-2, Ankle2, Abca3, mor, lolal, cal1, U4-U6-60K, Sec3, Paip2, Lpt, Hel89B, CtBP, CG8031, COX7B, CG7564, CG5339, CG32318, CG10914, CG10376, CG10343, pns, noc, mRpL13, lilli, jvl,
jagn, eff, ball, aph-1, Snx21, Slik, Rpn8, RpLP1, NiPp1, Mob2, Mms19, Kat60, His2Av, CG6805, CG13690, CG12091, CG10602, CG10492, spict, salm, lqfR, disp, beta'COP, Vha55, Sod2,
Snx3, RpS3, ECSIT, CG9302, Bulli, CG5776, CG13850, CG12818, CG10628, Dus3, CG10147, Bruce, Arp53D, tna, nocte, Trx2, SrpRbeta, Nuak, CG2889, pen-2, ntc, mtd, mRpL39, l(2)k05819, l(2)gd1,
ckn, aPKC, Vinc, Tim17b1, Septin1, Sec5, RpS5a, RpL34b, Reps, Raf, Prosbeta2, Ote, Oli, IntS10, Dr, CtsB, Cog3, Chchd2, CSN7, CG8132, Orp8, CG42354, CG42353, CG42268, CG3652,
CG34250, CG33230, CG32264, CG1737, CG14442, CG13926, NdufV3, CG11248, amrt, CG10555, CG10274, Als2, ABCB7, dlt, cic, alpha-Spec, ZnT49B, Surf6, RhoGAP92B, Nph, Nnf1a, Nlp, NFAT, HnRNP-K, Cdc37,
CG8778, CG6040, CG2691, Agpat4, sfl, mAcon1, Brr2, ced-6, Vsp37A, Vps8, Efa6, Camp, CG43346, CG43345, CG42680, CG13365, CG10516, rdx, par-1, mei-W68, glo, fmt, Su(var)3-7, Ravus, MICU3,
Ero1L, COX5A, CG7376, CG42724, CG10286, Aldh-III, mRpL34, brun, ash1, Taf6, Pka-C3, GXIVsPLA2, Dg, CG2614, tai, spg, anchor, Vps60, Son, Rpn9, Nsun5, Npc2b, Kap-alpha3, Hmgcr, CG42359,
CG10098, Apc, Alh, upSET, so, nxf4, mei-S332, fus, eIF4A, chic, alph, Xrcc2, Vrp1, RpS9, RpS10b, Rcc1, Pgant7, Nprl3, MAPk-Ak2, GC1, Drak, Dlg5, CG4970, CG42699, CG31041,
CG12213, CG10418, lqf, Ythdc1, TMEM216, Svil, Rlb1, Ras85D, Hsc70-5, Cks85A, CG8531, CG12010, smo, mts, dbo, RabGGTb, Wdr24, Sbat, RpL34a, Rack1, Prx6a, PIG-P, IntS11, HmgZ, DCP2,
Cpsf160, Tcs6, CG17078, Trmt61, Asx, osa, bocks, CG8312, CG43273, Kaz, smg, Usp10, Trpm, Topors, SLIRP2, Mkk4, MFS15, CG6195, CG5087, CG31220, CG15107, tup, ss, pyd, fz4,
eIF3b, ari-1, Tak1, Sox21b, Pi3K92E, Patronin, Lrrk, Hsp83, CG8405, Argk2, CG43229, CG14965, CG11403, l(2)05287, Vps50, JMJD6, PIG-A, Muted, Letm1, Ir60b, Fpps, CG9257, CG7745, CG7071, smid,
nuf, nan, mRpL42, SMSr, RpL3, Polr1B, Rab11, Pi3K21B, PIG-N, Mtch, Mkp, Fbl6, CG7156, CG6693, CG34140, BORCS6, BI-1, 14-3-3epsilon, eIF1A, Vps39, Ubr3, Stt3B, RpS14b, RpL19, Ldh,
CG3776, CG11999, CG11839, CG1161, Tango6, Tango1, Sec23, Nak, MTA1-like, IKKbeta, Gbeta13F, CG5013, CG31635, pita, mys, mv, meigo, fs(1)h, cold, Xbp1, Ubc6, SCOT, RhoU, Naxe, Mcm7,
Ipk2, Cog8, CG30389, rogdi, garz, Vps33B, Naprt, Mhcl, Fur1, CG8841, Akt, vimar, tara, omd, noi, flfl, Vha26, MED25, Irbp18, Hs6st, CaBP1, CG9663, Rab3GAP1, CG30156, CG17002

Factor: Fer3 (48 related 3)
